TMEM54 (Homo sapiens): relations recorded in curated interaction databases

TMEM54 interacts with ARL13B (IntAct/BioGRID) [PMID 32296183]; CD3G (IntAct/BioGRID) [PMID 32296183]; CDK2 (BioGRID) [PMID 19829063]; CLSTN3 (IntAct/BioGRID) [PMID 32296183]; CREB3 (BioGRID) [PMID 21516116]; FKBP7 (IntAct/BioGRID) [PMID 32296183]; GPR152 (IntAct/BioGRID) [PMID 32296183]; GPR37L1 (IntAct/BioGRID) [PMID 32296183]; HDAC1 (BioGRID) [PMID 22982681]; KAT5 (IntAct) [PMID 32814053]; KCNJ8 (IntAct/BioGRID) [PMID 32296183]; KCNK5 (IntAct/BioGRID) [PMID 32296183]; KLRC1 (IntAct/BioGRID) [PMID 32296183]; LMNA (BioGRID) [PMID 24623722]; LMO3 (IntAct) [PMID 32814053]; MS4A14 (IntAct/BioGRID) [PMID 32296183]; NPM1 (BioGRID) [PMID 22982681]; NRG1 (IntAct/BioGRID) [PMID 32296183]; PEX19 (IntAct/BioGRID) [PMID 21988832]; PML (BioGRID) [PMID 22982681]; PRPH (IntAct) [PMID 32814053]; PSCA (BioGRID) [PMID 32296183]; PVR (IntAct/BioGRID) [PMID 32296183]; RARA (BioGRID) [PMID 22982681]; RBBP8 (IntAct/BioGRID) [PMID 21988832].
TMEM54 interacts with SERINC2 (BioGRID) [PMID 32296183]; SETDB1 (IntAct) [PMID 32814053]; SLC12A7 (IntAct/BioGRID) [PMID 32296183]; SLC39A2 (IntAct/BioGRID) [PMID 32296183]; TIMMDC1 (IntAct/BioGRID) [PMID 32296183]; TMEM52B (IntAct/BioGRID) [PMID 32296183]; TSPO2 (IntAct/BioGRID) [PMID 32296183]; UPK1B (IntAct/BioGRID) [PMID 32296183]; YWHAG (IntAct) [PMID 32814053].